TBX5 (T-box transcription factor 5) (part 2 of 2)
Homo sapiens, GTRD 20.06

Method: at least one ChIP-seq meta-cluster of the factor in the promoter, -1000 to +100 bp from the transcription start site

Bound genes, continued:
IFI16, IFI6, IFITM2, IFITM3, IFRD2, IFT140, IFT38, IFT43, IFT74, IFT81, IFT88, IFTAP, IGF1R, IGF2BP2, IGF2BP3, IGFBP7, IK, IKZF5, IL11RA, IL15, IL15RA, IL17B, IL17D, IL17RB, IL1R1,
IL23R, IL38, IL4I1, IL6R, IL6ST, IL6ST-DT, IL9, ILF3, ILF3-DT, ILK, IMMP2L, IMMT, IMPA1, IMPG1, ING1, ING2, ING2-DT, ING3, ING4, INHBE, INKA2, INO80C, INO80D, INPP5K, INSIG1,
INTS10, INTS11, INTS14, INTS2, INTS3, INTS6, INTS6-AS1, INTS6L-AS1, INTS9, INVS, IP6K2, IPCEF1, IPMK, IPO11, IPO13, IPO4, IPO8, IPPK, IQCB1, IQCH-AS1, IQGAP3, IRAG1-AS1, IRAK1BP1, IREB2, IRF1,
IRF2BP2, IRF2BPL, IRF5P1, IRF9, IRGQ, IRX3, IRX4, ISCA2, ISG15, ISG20L2, ISLR2, ISYNA1, ITCH, ITFG2-AS1, ITGA3, ITGA7, ITGA9-AS1, ITGAE, ITGB1, ITGB1-DT, ITGB1BP2, ITGB5, ITGB6, ITGB8, ITLN1,
ITM2C, ITPKC, ITPR1, ITPRIP, ITSN1, ITSN2, IVD, IWS1, JADE1, JADE2, JAK2, JAML, JARID2, JCAD, JDP2, JKAMP, JMJD1C, JMJD8, JOSD1, JOSD2, JPH2, JPT2, JPX, JRK, JUN,
JUND, JUP, KANK2, KANSL1, KANSL1-AS1, KANSL2, KAT2A, KAT2B, KAT6B, KAT7, KATNA1, KATNB1, KAZALD1, KAZALD1-DT, KBTBD11-OT1, KBTBD2, KBTBD3, KBTBD6, KBTBD6-DT, KBTBD7, KCNH2, KCNH7, KCNIP4, KCNJ16, KCNJ5-AS1,
KCNN3, KCTD1, KCTD10, KCTD11, KCTD2, KCTD21, KCTD21-AS1, KCTD3, KCTD7, KCTD9, KDELR1, KDM1A, KDM2A, KDM2B, KDM3A, KDM4B, KDM4C, KDM5B, KDM5C, KDM6A, KDM7A, KEAP1, KHDC4, KHDRBS1, KHSRP,
KIAA0232, KIAA0319, KIAA0319L, KIAA0513, KIAA0586, KIAA0753, KIAA1143, KIAA1614, KIAA1671, KICS2, KIDINS220, KIF14, KIF15, KIF1A, KIF1B, KIF3A, KIF9, KIFAP3, KIFBP, KIFC2, KIN, KLC2, KLF10, KLF6, KLF7,
KLHDC10, KLHDC2, KLHDC3, KLHDC4, KLHDC8B, KLHL12, KLHL18, KLHL20, KLHL21, KLHL28, KLHL3, KLHL38, KLHL40, KLHL7, KLHL9, KLRG1, KMT2A, KMT2B, KMT2D, KMT2E, KMT5B, KMT5C, KNTC1, KRR1, KRT4,
KRT8, KRT80, KRTAP19-1, KRTAP19-7, KRTAP5-AS1, KTN1-AS1, KYAT1, KYAT3, L3HYPDH, L3MBTL3, LACC1, LACTB, LACTB2, LAD1, LAMB1, LAMP1, LAMP3, LAMP5, LAMTOR2, LAMTOR3, LAMTOR5, LAMTOR5-AS1, LARGE1, LARP1, LARP7,
LARS1, LASP1, LATS1, LBH, LBHD1, LCN12, LCOR, LCORL, LDB3, LDLR, LDLRAD4, LDLRAD4-AS3, LEF1, LEFTY2, LEMD2, LEMD3, LENG8, LENG9, LETM1, LETM2, LETMD1, LGALS3, LGALS3BP, LHCGR, LIFR,
LIG1, LIMA1, LIMD1, LIMS1, LIMS2, LIN28B-AS1, LIN52, LIN54, LINC-PINT, LINC00240, LINC00616, LINC00629, LINC00641, LINC00642, LINC00662, LINC00670, LINC00680, LINC00847, LINC00869, LINC00881, LINC00910, LINC00957, LINC00964, LINC01066, LINC01072,
LINC01074, LINC01082, LINC01089, LINC01128, LINC01132, LINC01203, LINC01204, LINC01275, LINC01350, LINC01353, LINC01354, LINC01441, LINC01449, LINC01460, LINC01479, LINC01503, LINC01547, LINC01554, LINC01558, LINC01569, LINC01613, LINC01629, LINC01635, LINC01721, LINC01730,
LINC01775, LINC01778, LINC01779, LINC01880, LINC02015, LINC02028, LINC02069, LINC02102, LINC02172, LINC02200, LINC02201, LINC02217, LINC02241, LINC02248, LINC02288, LINC02317, LINC02404, LINC02453, LINC02514, LINC02563, LINC02608, LINC02652, LINC02709, LINC02734, LINC02790,
LINC02831, LINC02863, LINC02891, LINC02920, LINC02925, LINC02955, LINC02987, LINC03002, LINC03009, LINC03013, LINC03014, LINC03015, LINC03021, LINC03048, LINC03098, LINC03100, LINC03143, LINC03146, LINC03227, LINS1, LIPF, LLGL1, LLGL2, LMAN1, LMAN2,
LMBRD2, LMNA, LMNB1, LMO3, LMO4, LMO7, LMOD1, LNC-LBCS, LNP1, LOC100129923, LOC100287290, LOC100419700, LOC100419712, LOC100420011, LOC100420647, LOC100421673, LOC100505985, LOC100507250, LOC100652758, LOC101926907, LOC101927377, LOC101927434, LOC101927557, LOC101927609, LOC101928053,
LOC101928782, LOC101929494, LOC101929609, LOC102723324, LOC102724323, LOC105274304, LOC105369167, LOC105370532, LOC105370769, LOC105371083, LOC105372173, LOC105372430, LOC105372480, LOC105373496, LOC105374428, LOC105374796, LOC105376892, LOC105377155, LOC105378482, LOC105379301, LOC105379350, LOC107986837, LOC115308161, LOC122526780, LOC124900275,
LOC124900291, LOC124900316, LOC124901020, LOC124901355, LOC124902013, LOC124902076, LOC124902453, LOC124902623, LOC124902629, LOC124902923, LOC124903629, LOC124904048, LOC124904154, LOC124904242, LOC124904542, LOC124904546, LOC124904634, LOC124904795, LOC124904890, LOC124906209, LOC124908064, LOC127814295, LOC390282, LOC730098, LONP2,
LOXL2-AS1, LPCAT4, LPGAT1-AS1, LPP, LPP-AS2, LPXN, LRATD2, LRBA, LRIG1, LRP1, LRP10, LRP2, LRP2BP, LRP6, LRRC14B, LRRC27, LRRC28, LRRC3, LRRC3-DT, LRRC37A3, LRRC37A5P, LRRC41, LRRC43, LRRC45, LRRC46,
LRRC49, LRRC78P, LRRC8A, LRRC9, LRRFIP1, LRRFIP2, LRRIQ3, LRRK2, LRRN4, LRSAM1, LSG1, LSM1, LSM10, LSM12, LSM5, LSM6, LSMEM1, LSP1P2, LTAP1, LTBP1, LTO1, LUC7L2, LUC7L3, LUCAT1, LYNX1,
LYPD6B, LYPLAL1, LYRM1, LYRM4, LYSET, LYSMD1, LYSMD2, LYSMD3, LYZL4, LZIC, LZTS2, MACF1, MACROD2, MAD2L1BP, MADCAM1, MAFB, MAFF, MAFK, MAGI3, MAIP1, MALAT1, MAML1, MAML2, MAML3, MANF,
MAP1LC3A, MAP1LC3B, MAP1LC3B2, MAP2K3, MAP2K5, MAP3K10, MAP3K11, MAP3K12, MAP3K13, MAP3K20, MAP3K3, MAP3K7, MAP3K7CL, MAP4, MAP4K1, MAP4K3-DT, MAP4K4, MAP4K5, MAP7D1, MAPK10, MAPK1IP1L, MAPK8, MAPK8IP3, MAPKAP1, MAPKAPK5,
MAPKAPK5-AS1, MAPRE2, MARCHF1, MARCHF10-AS1, MARCHF3, MARCHF6, MARCHF6-DT, MARCHF7, MARCHF8, MARF1, MARK3, MARS2, MASCRNA, MASP1, MAST2, MAST4, MASTL, MAT2A, MATN1, MATN2, MATR3, MAU2, MAX, MAZ, MB,
MBD4, MBD5, MBD6, MBNL1, MBNL1-AS1, MBOAT7, MBTPS1, MC4R, MCAM, MCAT, MCC, MCEMP1, MCF2L2, MCFD2, MCL1, MCM3AP, MCM3AP-AS1, MCM7, MCMBP, MCOLN1, MCPH1, MCRIP2, MCRS1, MCTS1, MDGA2,
MDH1, MDK, MEA1, MECP2, MED13, MED13L, MED14, MED15, MED16, MED18, MED19, MED20, MED23, MED24, MED25, MED29, MED4, MED7, MEF2A, MEF2D, MEGF9, MEI1, MEIS1, MEIS1-AS2, MEIS2,
MELTF, MEPCE, MERTK, MET, METAP1D, METAP2, Metazoa_SRP, METTL15, METTL17, METTL25, METTL25B, METTL26, METTL2B, METTL3, METTL8, METTL9, MEX3B, MEX3C, MFF, MFF-DT, MFN1, MFN2, MFSD1, MFSD6L, MFSD8,
MGA, MGAT2, MGAT4C, MGME1, MGP, MGRN1, MGST1, MGST3, MHENCR, MIB1, MIB2, MICAL1, MICAL2, MICAL3, MICALL1, MICB, MICOS10, MICOS10-DT, MICOS13, MIEF2, MIMS1, MINDY1, MINDY2, MINDY2-DT, MIR1-1HG,
MIR100HG, MIR1245B, MIR1272, MIR1284, MIR130A, MIR133A1HG, MIR193BHG, MIR2278, MIR3120, MIR3158-1, MIR3158-2, MIR3183, MIR3188, MIR3661, MIR3678, MIR378D2HG, MIR3910-2, MIR3913-1, MIR4289, MIR4452, MIR4486, MIR4492, MIR4500HG, MIR4519, MIR4522,
MIR4681, MIR4727, MIR4733HG, MIR4740, MIR5003, MIR5087, MIR5091, MIR5188, MIR548AJ1, MIR548AL, MIR548AW, MIR553, MIR583, MIR592, MIR599, MIR6090, MIR6124, MIR616, MIR638, MIR648, MIR6514, MIR661, MIR6775, MIR6788, MIR6790,
MIR6830, MIR762HG, MIR7845, MIRLET7I, MIRLET7IHG, MIS12, MIS18A, MITF, MKKS, MKLN1, MKLN1-AS, MKNK2, MLEC, MLF1, MLF1-DT, MLF2, MLH1, MLH3, MLLT6, MLX, MMAB, MMACHC, MMADHC, MMP12, MMP16,
MMRN1, MMS22L, MNT, MOB1B, MOCS3, MOG, MOGS, MON1B, MON2, MORC2, MORF4L1, MORF4L2, MORN4, MOSMO, MOSPD3, MOV10, MPC1, MPC2, MPHOSPH9, MPPED2, MPV17, MRM2, MROH7, MRPL1, MRPL12,
MRPL17, MRPL20-AS1, MRPL24, MRPL3, MRPL38, MRPL40, MRPL42P6, MRPL44, MRPL47, MRPL48, MRPL50, MRPL54, MRPL55, MRPL9, MRPS12, MRPS16, MRPS18C, MRPS28, MRPS30, MRPS30-DT, MRPS31, MRPS35, MRPS9-AS1, MSANTD2, MSANTD2-AS1,
MSANTD3, MSH3, MSI2, MSL3, MSS51, MT-CO1, MT-CO2, MT-ND1, MT-TD, MT-TL1, MT-TQ, MT-TW, MTA1, MTCH1, MTCYBP43, MTERF1, MTERF4, MTFR1L, MTHFD1, MTHFR, MTMR12, MTMR9, MTMR9LP, MTND5P1, MTO1,
MTR, MTRES1, MTRF1L, MTRFR, MTTP, MTURN, MTUS1, MTX1, MTX3, MUL1, MVB12A, MVK, MVP, MXD1, MXI1, MXRA7, MYADM, MYB, MYBBP1A, MYBL1, MYBPC1, MYBPC3, MYBPHL, MYC, MYCBP2-AS1,
MYCN, MYG1, MYH6, MYH7, MYH9, MYH9-DT, MYL11, MYL12A, MYL2, MYL3, MYL4, MYL6B-AS1, MYLK, MYLK3, MYNN, MYO18A, MYO18B, MYO19, MYO1C, MYO1D, MYO1E, MYO9A, MYO9B, MYOM1, MYOM2,
MYOZ2, MYOZ3, MYPN, MYZAP, MZF1, MZT2A, N4BP1, N4BP2L2, NAA20, NAA38, NAA50, NAA60, NAALADL2, NAB1, NAB2, NABP2, NACA, NAGK, NAGLU, NAIF1, NAMPT, NANOS3, NANP, NAP1L1, NAP1L3,
NAPA, NAPEPLD, NAPG, NAPSA, NAT10, NAT9, NAV1, NAXD, NBEAL1, NBEAL2, NBR1, NCALD, NCAM1, NCAM1-AS2, NCAPD3, NCBP3, NCDN, NCK1-DT, NCKAP1, NCKAP5-AS1, NCLN, NCOA4, NCOA5LP, NCOA6, NCOA7,
NCOR2, NCS1, NCSTN, NDC1, NDE1, NDEL1, NDRG2, NDRG3, NDRG4, NDST1, NDUFA11, NDUFA2, NDUFA3, NDUFA6-DT, NDUFA9, NDUFAB1, NDUFAF3, NDUFAF4, NDUFAF7, NDUFAF8, NDUFB11, NDUFB2, NDUFB3, NDUFB5, NDUFC2,
NDUFC2-KCTD14, NDUFS2, NDUFS5, NDUFS5P2, NDUFS7, NDUFV1, NDUFV1-DT, NDUFV2-AS1, NDUFV3, NEAT1, NEBL, NECTIN2, NEDD1, NEDD8, NEDD8-MDP1, NEK10, NEK3, NEK6, NELFA, NELFE, NELL2, NEMP1, NET1, NEU1, NEURL1-AS1,
NEURL2, NEURL4, NEXN, NFAT5, NFATC4, NFE2L1, NFE2L1-DT, NFE2L2, NFIA, NFIB, NFIB-AS1, NFIC, NFIL3, NFKB1, NFKB2, NFKBIA, NFKBIB, NFX1, NFXL1, NFYC, NGDN, NGLY1, NGRN, NHSL1, NIFK-AS1,
NINL, NIPA2P1, NIPAL1, NIPSNAP3A, NIT2, NKIRAS1, NKIRAS2, NKX2-3, NKX2-5, NKX6-1, NLGN2, NMD3, NME6, NMNAT1, NMRAL1, NMT1, NNT, NOAZFP, NOC3L, NOD1, NOL11, NOL12, NOL8, NOM1, NOP14,
NOP16, NOP2, NOP53, NOPCHAP1, NOS2P4, NOSTRIN, NOVA1, NOVA1-DT, NPAS3, NPC1, NPHS1, NPL, NPLOC4, NPPA, NPPB, NPRL2, NPRL3, NQO2, NQO2-AS1, NR1H2, NR1H3, NR2C1, NR2C2, NR2C2AP, NR3C1,
NR4A1, NRBP2, NRDC, NRF1, NRIP1, NRP1, NRP2, NRXN1, NSA2, NSD1, NSD3, NSFL1C, NSL1, NSMCE2, NSMCE3, NSMCE4A, NSRP1, NSUN3, NSUN4, NSUN6, NT5C3B, NT5DC2, NTAN1, NTHL1, NUAK1,
NUBP2, NUBPL, NUDCD1, NUDCD3, NUDT1, NUDT16, NUDT16-DT, NUDT19, NUDT5, NUF2, NUFIP1, NUMA1, NUP107, NUP155, NUP188, NUP205, NUP214, NUP35, NUP43, NUP50, NUP54, NUP62, NUP88, NUP93, NUP93-DT,
NUP98, NUTF2, NVL, NXF1, NXN, NXPE3, OAT, OAZ1, OAZ3, OBSCN, OCIAD1, ODAD3, ODF2, ODF2L, ODR4, OGFRL1, OGG1, OLFM3, OLFML3, OLMALINC, OPA1, ORC2, ORC4, ORMDL1, ORMDL3,
OSBP2, OSBPL10-AS1, OSBPL1A, OSBPL9, OSCAR, OSCP1, OSGEPL1, OSGEPL1-AS1, OSMR, OST4, OSTN, OTUD6B, OXSM, P2RX1, P3H1, P3H2, PABIR3, PABPC1, PABPC4, PACRG, PACRGL, PAF1, PAFAH2, PAICS, PAIP1,
PAK1IP1, PALLD, PALM2AKAP2-AS1, PAM, PAN2, PANK2, PANK3, PANK4, PAPLN, PAPSS1, PAQR8, PARGP1, PARM1-AS1, PARN, PARP1, PARP2, PARP8, PARVA, PASK, PAWR, PAWRP1, PAX6, PAXBP1, PBRM1, PBX1,
PBX2, PBX3, PC, PCAT7, PCBP1, PCBP1-AS1, PCCB, PCDH17, PCDH7, PCDH9, PCDHAC2, PCDHGA3, PCDHGC3, PCGF2, PCGF3-AS2, PCID2, PCIF1, PCLAF, PCMTD2, PCNA, PCNP, PCNX2, PCYT1A, PDAP1, PDCD10,
PDCD11, PDCD4, PDCD6, PDCD7, PDE1C, PDE4B, PDE4C, PDE4D, PDE6B, PDE6D, PDE7A, PDE8A, PDE9A, PDGFA, PDGFC, PDK1, PDLIM1, PDLIM2, PDLIM7, PDP1, PDPN, PDXDC1, PDXDC2P-NPIPB14P, PDZD2, PDZRN3,
PEAK1, PEF1, PEMT, PEPD, PER1, PER3, PES1, PET100, PEX1, PEX2, PEX3, PFDN1, PFDN4, PFDN6, PFKM, PFKP, PFKP-DT, PFN1, PFN2, PGAM1P5, PGAP1, PGAP2, PGBD4, PGLS, PGLS-DT,
PGM2L1, PGS1, PHACTR3, PHB1, PHC1, PHF11, PHF12, PHF13, PHF21A, PHF23, PHF5A, PHF7, PHIP, PHLDA1, PHLDA3, PHLDB1, PHLDB2, PHLPP2, PHOSPHO2, PHRF1, PHTF1, PHYH, PIAS3, PICALM, PIERCE2,
PIEZO1, PIGC, PIGG, PIGK, PIGM, PIGN, PIGU, PIGW, PIK3AP1, PIK3CA, PIK3CA-DT, PIK3IP1, PIK3R1, PIM2, PIN1, PIN1-DT, PINX1, PIP4K2B, PIP4P1, PIPOX, PITHD1, PITPNA-AS1, PITPNC1, PITX1-AS1, PJA2,
PKD1L2, PKIB, PKMYT1, PKN3, PKNOX2, PKNOX2-DT, PKP2, PLA1A, PLA2G4B, PLAA, PLAAT1, PLAC1, PLBD1, PLCB2, PLCB4, PLCD3, PLCH1, PLCL1, PLCL2, PLEC, PLEKHA1, PLEKHA2, PLEKHA7, PLEKHA8, PLEKHB1,
PLEKHG2, PLEKHG5, PLEKHG7, PLEKHJ1, PLEKHM2, PLEKHM3, PLEKHO1, PLEKHS1, PLK1, PLK2, PLK3, PLK4, PLPP3, PLPP5, PLSCR1, PLXNA2, PLXNB2, PLXNC1, PMEL, PMEPA1, PMF1, PMF1-BGLAP, PMVK, PNISR, PNKD,
PNMA8A, PNPLA8, PNRC1, PNRC1-DT, POC1B-GALNT4, POC5, POFUT1, POFUT3, POFUT4, POLA2, POLB, POLDIP3, POLE, POLE3, POLG, POLG-DT, POLG2, POLR1A, POLR1B, POLR1E, POLR1G, POLR2H, POLR2J4, POLR2L, POLR2M,
POLR3B, POLR3C, POLR3E, POLRMT, POM121C, POMT1, POMT2, POP4, POPDC1, POPDC1-AS1, POPDC2, POPDC3, POR, POU2F1, POU4F1, POU6F2, PPARGC1A, PPCDC, PPFIA1, PPFIBP1, PPIA, PPIG, PPIL2, PPIP5K2, PPM1A,
PPM1B, PPM1L, PPP1CA, PPP1R10, PPP1R11, PPP1R12A, PPP1R12A-AS1, PPP1R12B, PPP1R12C, PPP1R13B, PPP1R13L, PPP1R15A, PPP1R15B, PPP1R21, PPP1R35, PPP1R37, PPP1R7, PPP2CA, PPP2R1A, PPP2R2B, PPP2R3A, PPP2R3C, PPP2R5A, PPP3CA, PPP3CA-DT,
PPP3CB-AS1, PPP3R1, PPP4R2, PPP4R3A, PPP4R3B, PPP4R3B-DT, PPP4R4, PPP5D1P, PPP6R1, PPP6R3, PPRC1, PRC1, PRCC, PRCP, PRDM10, PRDM10-DT, PRDM11, PRDX1, PREPL, PREX1, PRH1, PRICKLE2-AS3, PRICKLE4, PRIM1, PRKAB1,
PRKAB1-AS1, PRKACA, PRKAG2, PRKAR1A, PRKAR2B, PRKCB, PRKCE, PRKCH, PRKCI, PRKCSH, PRKCZ, PRKD2, PRKD3, PRKD3-DT, PRKN, PRKRIP1, PRMT5, PRMT5-DT, PRMT7, PRORP, PROSER3, PROX1, PROX1-AS1, PRP4K, PRPF18,
PRPF3, PRPF31, PRPF40A, PRPF40B, PRR11, PRR3, PRR35, PRR4, PRRC2C, PRRT2, PRRT4, PRRX1, PRSS27, PRXL2B, PSCA, PSKH2, PSMA1, PSMA7, PSMB4, PSMB5, PSMB7, PSMB9, PSMC2, PSMC5, PSMC6,
PSMD1, PSMD11, PSMD12, PSMD13, PSMD14-DT, PSMD3, PSMD4, PSMD7, PSMD7-DT, PSMD8, PSMD9, PSMF1, PSMG2, PSPH, PTBP1, PTBP3, PTCH1, PTDSS2, PTGES3L, PTGES3L-AARSD1, PTH1R, PTK2, PTMA, PTMS, PTP4A1,
PTP4A2, PTP4A3, PTPA, PTPN11, PTPN12, PTPN13, PTPN14, PTPN21, PTPN22, PTPRD, PTPRG, PTPRH, PTRHD1, PTTG1IP, PUM1, PUM3, PURB, PUS10, PUSL1, PWP1, PWWP2A, PWWP3A, PXK, PXMP2, PYCR1,
PYGB, QKI, QRICH1, R3HDM1, R3HDM2-DT, RAB11A, RAB11B, RAB11B-AS1, RAB11FIP1, RAB14, RAB17, RAB17-DT, RAB18, RAB1A, RAB2A, RAB30, RAB30-DT, RAB31, RAB32, RAB33B, RAB35, RAB39A, RAB3A, RAB5A, RAB5B,
RAB5IF, RAB6A, RABAC1, RABGAP1L, RABGAP1L-DT, RABGGTA, RABIF, RAC1, RACGAP1, RACK1P3, RAD18, RAD21-AS1, RAD23A, RAD51AP1, RAD51AP2, RAD52, RAD54L, RAD9B, RAET1E, RAET1G, RAG1, RAI1, RAI14, RALGAPA1, RALGAPA2,
RALGPS1, RALYL, RAMAC, RANBP10, RANBP2, RANGAP1, RAP1A, RAP1GAP2, RAP1GDS1, RAP2A, RAPGEF2, RAPGEF3, RAPGEF4, RAPGEF4-AS1, RAPGEF6, RAPH1, RARA, RARG, RARS1, RASAL2, RASGRP3, RASSF4, RASSF8-AS1, RB1-DT, RB1CC1,
RBAK, RBAK-RBAKDN, RBBP4, RBBP5, RBBP6, RBBP8, RBFOX3, RBIS, RBL1, RBM10, RBM12B-DT, RBM17, RBM20, RBM24, RBM3, RBM39, RBM48, RBM5-AS1, RBM6, RBM8A, RBMS3, RBMS3-AS2, RBMS3-AS3, RBMX, RBMX2,
RBMXL1, RBPJ, RBPMS-AS1, RBPMS2, RBSN, RBX1, RC3H2, RCAN1, RCAN2, RCAN2-DT, RCE1, RCHY1, RCN1, RCOR3, RDH10, RDH11, RDH13, RDM1P5, RDUR, REC8, REEP4, RENBP, REPIN1, RERE, RESF1,
REST, RETREG2, REV1, RFC2, RFC5, RFT1, RFX1, RFX3, RGL2, RGMB-AS1, RGS12, RGS20, RGS3, RGS5, RGS8, RHBDD3, RHEB, RHOBTB2, RHOC, RHOF, RHOQ, RIC8A, RIC8B, RICTOR, RILPL1,
RIN2, RING1, RIPK1, RIPK4, RITA1, RLF, RLIM, RMDN1, RMND1, RN7SK, RN7SKP114, RN7SKP134, RN7SL2, RN7SL36P, RN7SL525P, RN7SL571P, RN7SL583P, RN7SL592P, RN7SL841P, RNA5SP23, RNA5SP239, RNA5SP324, RNA5SP488, RNA5SP85, RNASEH2C,
RNASEK, RNASEK-C17orf49, RND3, RNF115, RNF121, RNF138, RNF139-DT, RNF14, RNF141, RNF144B, RNF145, RNF14P2, RNF150, RNF157, RNF166, RNF187, RNF19A, RNF207, RNF212, RNF213-AS1, RNF216, RNF217, RNF40, RNF43, RNF6,
RNF8, RNFT2, RNH1, RNMT, RNU1-1, RNU1-119P, RNU11, RNU12, RNU2-17P, RNU2-63P, RNU4-2, RNU4-40P, RNU4-41P, RNU4ATAC, RNU5A-1, RNU5B-1, RNU5E-1, RNU5E-4P, RNU6-1, RNU6-1200P, RNU6-1228P, RNU6-1276P, RNU6-1301P, RNU6-221P, RNU6-263P,
RNU6-377P, RNU6-395P, RNU6-398P, RNU6-430P, RNU6-563P, RNU6-704P, RNU6-740P, RNU6-884P, RNU6-89P, RNU6-9, RNU6-92P, RNU7-103P, RNU7-124P, RNU7-156P, RNU7-161P, RNU7-195P, RNU7-51P, RNU7-55P, RNVU1-15, RNVU1-19, RNVU1-21, RNVU1-22, RNVU1-27, RNVU1-4, RNVU1-6,
RNY1, RO60, ROBO1, ROPN1L, ROR2, RPA2, RPAIN, RPF1, RPF2, RPGRIP1L, RPH3A, RPH3AL, RPIA, RPL12, RPL12P7, RPL13, RPL13A, RPL13AP17, RPL13AP27, RPL14, RPL15, RPL17, RPL17-C18orf32, RPL19P3, RPL21P18,
RPL23, RPL23A, RPL23P11, RPL24P7, RPL26, RPL26L1, RPL26L1-AS1, RPL27, RPL27A, RPL29, RPL31, RPL31P25, RPL32, RPL34, RPL34-DT, RPL35A, RPL36, RPL36P10, RPL37A, RPL37A-DT, RPL4, RPL5, RPL5P33, RPL6, RPL7,
RPL7AP35, RPL7AP83, RPL7L1, RPL7L1P8, RPL8, RPL9P12, RPLP0P10, RPN1, RPP30, RPP40, RPRD1B, RPS11, RPS14, RPS15, RPS19, RPS20, RPS23, RPS26, RPS26P21, RPS27L, RPS2P20, RPS2P31, RPS2P32, RPS3, RPS3A,
RPS6KB2, RPS6KC1, RPS6P17, RPS7, RRAD, RRAS, RRAS2, RRBP1, RREB1, RRM1, RRP15, RRP7A, RRP7BP, RRS1, RRS1-DT, RSBN1, RSBN1L, RSPO4, RSRC1, RTCB, RTEL1, RTEL1-TNFRSF6B, RTF2, RTKN, RTN2,
RTN4, RTN4R, RTTN, RUFY4, RUNDC1, RUNDC3B, RUNX1T1, RUSF1, RUSF1-DT, RWDD1, RXRA, RXRB, S100PBP, S1PR1, SACM1L, SAE1, SALL1, SALL3, SAMD13, SAMD4A, SAP30, SAP30-DT, SAR1A, SAR1B, SARAF,
SARS2, SART1, SART3, SASS6, SATB2, SAXO2, SBDS, SBF2, SBF2-AS1, SBNO2, SBSPON, SCAF1, SCAF11, SCAF8, SCAI, SCAMP1, SCAMP1-AS1, SCAMP3, SCARNA16, SCAT2, SCFD1, SCFD2, SCFD2-AS1, SCGN, SCHIP1,
SCLY, SCMH1, SCN4B, SCN5A, SCN7A, SCRN3, SCYL2P1, SCYL3, SDAD1, SDHC, SDK1, SDK2, SDR39U1, SEC11A, SEC11C, SEC14L1, SEC1P, SEC22B, SEC23A, SEC23A-AS1, SEC23IP, SEC24B, SEC24C, SEC24D, SEC31A,
SEC63, SECISBP2, SECISBP2L, SEL1L2, SELENOI, SELENOK, SELENOO, SELENOS, SELENOW, SEMA3A, SEMA3B, SEMA3C, SEMA5A, SEMA5B, SEMA6A, SENP1, SENP2, SENP6, SENP7, SENP8, SEPSECS, SEPTIN2, SEPTIN5, SEPTIN7P13, SEPTIN7P2,
SEPTIN9, SERAC1, SERF2, SERPINB1, SERPINH1, SERPINI1, SERTAD2, SERTAD4, SERTM2, SESN1, SESN2, SESTD1, SET, SETBP1, SETD1A, SETD5, SETDB2, SETMAR, SF1, SF3A2, SF3A3, SF3B3, SFMBT1, SFRP1, SFRP5,
SFXN2, SFXN5, SGF29, SGK3, SGMS1, SGMS2, SGPL1, SGTB, SH2B1, SH2D5, SH3BGR, SH3BP2, SH3BP4, SH3BP5L, SH3RF2, SHC1, SHD, SHISA5, SHLD1, SHLD3, SHOC2, SHPK, SHROOM2, SHROOM3, SIAE,
SIDT2, SIGLEC15, SIK3, SIKE1, SIL1, SIN3B, SINHCAF, SIPA1L1-AS1, SIPA1L2, SIRAL2, SIRT2, SIRT3, SIRT6, SKA2, SKIC2, SKIDA1, SKIL, SKP2, SLAIN2, SLC12A2, SLC12A2-DT, SLC12A4, SLC12A8, SLC14A1, SLC16A7,
SLC18B1, SLC19A1, SLC19A2, SLC1A1, SLC1A4, SLC1A7, SLC20A2, SLC22A13, SLC22A15, SLC22A23, SLC22A4, SLC22A5, SLC23A2, SLC24A1, SLC25A12, SLC25A16, SLC25A18, SLC25A19, SLC25A25, SLC25A26, SLC25A28, SLC25A36, SLC25A37, SLC25A40, SLC25A44,
SLC25A45, SLC26A6, SLC27A1, SLC27A5, SLC27A6, SLC28A3, SLC29A1, SLC2A2, SLC2A8, SLC30A5, SLC30A9, SLC33A1, SLC34A2, SLC35A5, SLC35B1, SLC35B3, SLC35B4, SLC35C1, SLC35D1, SLC35F2, SLC35H1, SLC36A3, SLC36A4, SLC38A1, SLC38A11,
SLC38A12, SLC38A2, SLC38A4-AS1, SLC38A7, SLC39A3, SLC39A6, SLC39A7, SLC39A9, SLC3A2, SLC40A1, SLC44A1, SLC44A3-AS1, SLC49A4, SLC4A1AP, SLC4A2, SLC4A3, SLC4A5, SLC50A1, SLC52A2, SLC5A1, SLC5A10, SLC60A2, SLC60A2-DT, SLC66A2, SLC7A11,
SLC7A6OS, SLC8A1, SLC9A6, SLC9B2, SLEAR, SLIRP, SLIT1, SLIT1-AS1, SLIT2, SLITRK3, SLITRK5, SLMAP, SLX4IP, SLX9, SMAD1, SMAD3, SMAD6, SMAD7, SMAP2, SMARCA2, SMARCAL1, SMARCB1, SMC3, SMCHD1, SMCR8,
SMDT1, SMG1, SMG1P3, SMG6, SMG7, SMG7-AS1, SMIM14, SMIM14-DT, SMIM19, SMIM26, SMNDC1, SMPD3, SMPX, SMTNL2, SMURF1, SMYD1, SMYD2, SMYD3, SNAP23, SNAP91, SNAPIN, SND1, SNHG1, SNHG10, SNHG12,
SNHG17, SNHG20, SNHG25, SNIP1, SNORA13, SNORA14B, SNORA16A, SNORA21, SNORA24B, SNORA50C, SNORA80B, SNORA9, SNORC, SNORD104, SNORD118, SNORD12C, SNORD13, SNORD15A, SNORD1B, SNORD1C, SNORD26, SNORD27, SNORD28, SNORD42B, SNORD49A,
SNORD54, SNORD58A, SNORD58B, SNORD59A, SNORD61, SNORD71, SNRNP35, SNRNP40, SNRNP70, SNRPB2, SNRPC, SNRPD3, SNRPE, SNRPF, SNRPF-DT, SNRPGP18, SNUPN, SNX1, SNX16, SNX17, SNX29, SNX3, SNX33, SNX5, SNX8,
SOCS2, SOCS5, SOD2, SON, SORBS1, SORBS2, SORBS3, SORT1, SOS1, SOX12, SOX2-OT, SOX5, SOX6, SOX7, SP1, SP2, SPA17, SPAG1, SPAG4, SPAG5, SPAG9, SPART, SPART-AS1, SPAST, SPATA17,
SPATA2L, SPATA6, SPATS2L, SPCS2, SPECC1, SPEG, SPEN, SPEN-AS1, SPESP1, SPG11, SPICE1, SPIN1, SPINT1-AS1, SPIRE2, SPMIP4, SPOUT1, SPPL2A, SPPL3, SPRED1, SPRED2, SPRING1, SPRTN, SPRY2, SPRYD4, SPSB3,
SPTBN1, SPTBN4, SPTLC1, SPTLC2, SPTLC3, SQSTM1, SRCAP, SREK1, SRF, SRFBP1, SRGAP2, SRL, SRP14, SRP14-DT, SRP54, SRP72, SRP9, SRPRB, SRR, SRRD, SRRM1, SRRM4, SRRM5, SRRT, SRSF11,
SRSF3, SRSF5, SRSF9, SS18L2, SSBP1, SSBP2, SSBP3, SSR1, SSR2, SSR3, SSTR4, SSU72, SSU72-AS1, SSUH2, ST13P4, ST3GAL2, ST3GAL4, ST3GAL6, ST6GALNAC2, ST7-AS1, ST7-OT4, ST8SIA2, STAG1, STAG2, STAG3L3,
STAG3L5P, STAM, STAM2, STAMBP, STAP2, STARD13, STARD13-AS, STARD4, STARD6, STARD7, STAT1, STAT3, STAU1, STAU2-AS1, STC2, STIM1, STIP1, STK11, STK11IP, STK24, STK25, STK38L, STK40, STKLD1, STMN1,
STMN3, STMP1, STOML1, STON1, STON1-GTF2A1L, STOX2, STRA6, STRADB, STRN3, STRN4, STX10, STX16, STX16-NPEPL1, STX17, STX18, STX18-AS1, STX4, STXBP5L, STXBP6, STYXL2, SUCLG1, SUFU, SUGCT, SUGP1, SUGP2,
SULF1, SULT1A2, SULT4A1, SUMO2, SUN1, SUPT5H, SUPT7L, SUPV3L1, SURF4, SUV39H1, SV2C, SVBP, SVIL, SWI5, SWSAP1, SWT1, SYCE3, SYDE2, SYMPK, SYN1, SYN2, SYNCRIP, SYNE1-AS1, SYNE3-AS1, SYNGR4,
SYNJ1, SYNJ2BP-COX16, SYNPO, SYNPO2, SYNPO2L, SYNPO2L-AS1, SYNPR-AS1, SYNRG, SYPL2, SYT1, SYT14, SYT9-AS1, SYTL1, SYTL2, SYVN1, SZT2, TAB1, TAB2-AS1, TACC1, TACC2, TADA1, TADA2B, TAF10, TAF15, TAF4B,
TAF6, TAF7, TAF8, TAFA1, TAFA2, TAGLN, TAGLN2, TAMM41, TANC1, TANK, TAPT1, TAPT1-AS1, TARBP1, TARS1, TARS2, TASOR, TASOR2, TATDN3, TAX1BP3, TBC1D1, TBC1D10A, TBC1D10B, TBC1D13, TBC1D15, TBC1D17,
TBC1D19, TBC1D20, TBC1D25, TBC1D31, TBC1D5, TBC1D9, TBC1D9B, TBCD, TBCEL, TBCK, TBL3, TBPL1, TBX2, TBX3, TBXAS1, TCEA2, TCEANC2, TCF12, TCF3, TCF4, TCHP, TCOF1, TCP11L2, TCTN1, TDP1,
TDRD3, TDRKH, TEAD4, TECPR2, TEDC1, TEF, TEFM, TEMN3-AS1, TEN1, TEN1-CDK3, TENM2, TENT2, TENT5A, TEPSIN, TESC, TESK1, TESK2, TEX10, TEX2, TFAP4, TFCP2, TFEB, TFIP11, TFIP11-DT, TFPT,
TFRC, TG, TGFA, TGFB1I1, TGFB2, TGFBRAP1, TGIF1, TGILR, TGOLN2, THADA, THAP1, THAP2, THAP4, THAP5, THAP6, THBS3, THBS3-AS1, THBS4, THG1L, THOC7, THOP1, THSD7B, THTPA, THUMPD1, THUMPD3-AS1,
THYN1, TIAL1, TIGAR, TIGD5, TIGD7, TIMM21, TIMM22, TIMM23B-AGAP6, TIMM50, TIMM8A, TIMM9, TIMMDC1, TINAGL1, TINF2, TIPIN, TIRAP-AS1, TJP1, TJP2, TK2, TKT, TLE4, TLE5, TLK2, TLN2, TM2D1,
TM2D2, TM7SF3, TM9SF3, TM9SF4, TMA7B, TMBIM6, TMC6, TMCC1, TMCC1-DT, TMCC2, TMCO1, TMED1, TMED10, TMED8, TMEM101, TMEM108, TMEM11, TMEM11-DT, TMEM115, TMEM126B, TMEM131, TMEM131L, TMEM138, TMEM141, TMEM143,
TMEM147, TMEM147-AS1, TMEM14C, TMEM160, TMEM165, TMEM167B, TMEM17, TMEM170A, TMEM178A, TMEM179B, TMEM183A, TMEM186, TMEM187, TMEM192, TMEM198, TMEM200C, TMEM204, TMEM208, TMEM222, TMEM223, TMEM229B, TMEM230, TMEM237, TMEM242, TMEM244,
TMEM248, TMEM250, TMEM256, TMEM258, TMEM263, TMEM263-DT, TMEM40, TMEM41A, TMEM41B, TMEM43, TMEM50B, TMEM59, TMEM62, TMEM63B, TMEM63C, TMEM67, TMEM70, TMEM71, TMEM79, TMEM87A, TMEM87B, TMEM94, TMEM9B, TMIE, TMPRSS3,
TMTC3, TMUB1, TMX3, TMX4, TNC, TNFAIP2, TNK2, TNKS, TNKS2-DT, TNNC1, TNNI3K, TNNT2, TNPO2, TNPO3P1, TNRC18, TNRC6A, TNS1, TNS2, TNS3, TOB1, TOB1-AS1, TOGARAM1, TOM1, TOM1L2, TOMM22,
TOMM40, TOMM5, TOMM6, TOMM7, TOMM70, TOP1MT, TOP2B, TOP3A, TOP3B, TOR1AIP1, TOR2A, TP53, TP53BP1, TP53INP1, TP53TG5, TPD52L2, TPGS1, TPM1, TPM4, TPMT, TPP1, TPP2, TPR, TPRG1L, TPRKB,
TPSP2, TPT1, TRABD, TRABD-AS1, TRAF1, TRAIP, TRAJ51, TRAK2, TRAP1, TRAPPC12, TRAPPC13, TRAPPC2, TRAPPC3, TRAPPC9, TRDN-AS1, TRIB1, TRIB3, TRIM16, TRIM21, TRIM23, TRIM26, TRIM28, TRIM34, TRIM36, TRIM37,
TRIM39, TRIM4, TRIM5, TRIM54, TRIM55, TRIM63, TRIM9, TRIOBP, TRIP10, TRIP11, TRIP12, TRIP13, TRIP4, TRIP6, TRMO, TRMT13, TRMT1L, TRNAU1AP, TRPM4, TRPS1, TRRAP, TRUB1, TSC1, TSC2, TSC22D1,
TSEN34, TSEN54, TSG101, TSHZ1, TSLIG1, TSLIG3C, TSN, TSNARE1, TSNAXIP1, TSPAN1, TSPAN18, TSPAN2, TSPAN4, TSPAN9, TSPYL4, TSSC4, TSTD2, TTBK1, TTC1, TTC13, TTC19, TTC23, TTC27, TTC33, TTC39A,
TTC7A, TTC7B, TTC7B-AS1, TTC8, TTF2, TTI1, TTI2, TTLL1, TTLL11, TTLL12, TTLL13, TTLL3, TUBA1C, TUBA3D, TUBB2A, TUBE1, TUBGCP3, TUBGCP4, TUBGCP6, TULP2, TUT1, TUT4, TUT7, TVP23C, TXLNG,
TXN, TXN2, TXNDC17, TXNDC9, TXNL1, TXNL4B, TXNRD1, TYK2, TYW3, TYW5, U2AF2, U2SURP, U2SURP-AS1, UACA, UBA3, UBA52, UBAC2, UBALD1, UBALD2, UBAP1, UBAP2, UBAP2L, UBB, UBC, UBE2B,
UBE2D3, UBE2E3, UBE2F, UBE2F-SCLY, UBE2H, UBE2I, UBE2L6, UBE2N, UBE2O, UBE2Q1, UBE2R2, UBE2V1P4, UBE2V1P6, UBE3B, UBE3C, UBE4B, UBFD1, UBN2, UBP1, UBQLN4, UBR2, UBR7, UBXN4, UBXN6, UBXN8,
UCHL5, UCK2, UCKL1, UEVLD, UFC1, UFD1, UFL1, UFSP2, UGP2, ULBP1, ULK3, ULK4, UNC13A, UNC45B, UNC50, UNC5B, UNC5B-AS1, UNC5C, UNC79, UNK, UPK1B, UQCC2, UQCC3, UQCC4, UQCC6,
UQCR10, UQCR11, UQCRB-AS1, UQCRC1, UQCRFS1-DT, UQCRH, URB2, UROD, USE1, USF2, USO1, USP1, USP10, USP11, USP15, USP2, USP21, USP22, USP24, USP28, USP3, USP30, USP32, USP35, USP36,
USP39, USP40, USP41P, USP43, USP45, USP48, USP49, USP5, USP53, USP7, USP9X, USPL1, UTP11, UTP14A, UTP15, UTP18, UTP3, UTP4, UTP6, UTRN, UTY, UVSSA, VAC14, VAMP2, VAMP4,
VAMP8, VAPA, VARS1, VARS2, VCPIP1, VCPKMT, VEGFA, VEZF1, VEZT, VGLL4, VIPAS39, VIPR2, VLDLR-AS1, VMAC, VMP1, VOPP1, VPS26B, VPS26C, VPS29, VPS37C, VPS41, VPS50, VPS51, VPS53, VPS54,
VPS72, VPS8, VRK3, VRTN, VSNL1, VTA1, VTI1B, VWA3B, VWA5A, WAPL, WAPL-DT, WARS2-AS1, WASHC3, WASHC5, WASL-DT, WBP1, WBP2, WBP4, WDFY1, WDFY3, WDPCP, WDR1, WDR11, WDR11-DT, WDR12,
WDR13, WDR33, WDR37, WDR4, WDR45B, WDR46, WDR48, WDR54, WDR55, WDR5B, WDR6, WDR7, WDR73, WDR75, WDR77, WDR83, WDR83OS, WDR86, WDR86-AS1, WDR89, WDSUB1, WEE2-AS1, WFDC2, WFDC3, WHAMM,
WHR1, WIZ, WLS, WNK1, WNK2, WNT10A, WNT3, WNT5A, WNT5B, WNT9B, WRAP53, WRNIP1, WSB1, WSPAR, WT1, WTAP, WWOX, WWP1, WWP2, XAB2, XKR6, XKR9, XNDC1N, XPO1, XPOT,
XPOTP1, XRCC3, XRRA1, XTBD1, XXYLT1-AS2, YAE1, YAE1-DT, YAP1, YARS1, YBEY, YDJC, YEATS2, YIPF3, YIPF4, YIPF6, YJU2B, YME1L1, YOD1, YPEL5, YWHAE, YWHAH-AS1, YWHAQ, YWHAZ, YY1, YY1AP1,
Y_RNA, Z93241.1, Z95114.4, Z98749.1, Z99572.1, ZBED4, ZBED6, ZBED8, ZBTB10, ZBTB11-AS1, ZBTB14, ZBTB20, ZBTB20-AS5, ZBTB35, ZBTB45, ZBTB46, ZBTB49, ZBTB5, ZC3H10, ZC3H11A, ZC3H4, ZC3H6, ZC3H7B, ZCCHC10, ZCCHC17,
ZCCHC2, ZCCHC4, ZCCHC8, ZCWPW1, ZCWPW2, ZDHHC17, ZDHHC1P1, ZDHHC2, ZDHHC7, ZEB2, ZFAND1, ZFAND5, ZFAND6, ZFAS1, ZFAT, ZFC3H1, ZFHX2, ZFP2, ZFP28, ZFP28-DT, ZFP30, ZFP36, ZFP36L1, ZFP36L2, ZFP64,
ZFP90, ZFP91, ZFPL1, ZFPM2, ZFTA, ZFTRAF1, ZFX, ZFY, ZFYVE1, ZFYVE16, ZFYVE19, ZFYVE28, ZGRF1, ZHX1, ZHX1-C8orf76, ZHX2, ZHX3, ZKSCAN1, ZKSCAN2, ZKSCAN2-DT, ZKSCAN3, ZKSCAN5, ZMAT1, ZMAT5, ZMYM3,
ZMYM5, ZMYM6, ZMYND11, ZMYND8, ZNF10, ZNF106, ZNF112, ZNF133, ZNF134, ZNF138, ZNF140, ZNF142, ZNF143, ZNF143-AS1, ZNF148, ZNF155, ZNF165, ZNF17, ZNF174, ZNF175, ZNF180, ZNF181, ZNF184, ZNF189, ZNF200,
ZNF207, ZNF213-AS1, ZNF219, ZNF221, ZNF223, ZNF224, ZNF225, ZNF225-AS1, ZNF226, ZNF227, ZNF229, ZNF230, ZNF230-DT, ZNF232-AS1, ZNF234, ZNF236, ZNF250, ZNF254, ZNF263, ZNF267, ZNF271P, ZNF274, ZNF284, ZNF286A, ZNF292,
ZNF322, ZNF324, ZNF324B, ZNF329, ZNF331, ZNF335, ZNF337, ZNF337-AS1, ZNF341-AS1, ZNF343, ZNF345, ZNF354A, ZNF354B, ZNF384, ZNF385B, ZNF385D-AS2, ZNF391, ZNF394, ZNF407, ZNF408, ZNF410, ZNF416, ZNF417, ZNF418, ZNF420,
ZNF426-DT, ZNF431, ZNF432, ZNF436, ZNF436-AS1, ZNF44, ZNF444, ZNF45, ZNF460, ZNF460-AS1, ZNF461, ZNF470, ZNF470-DT, ZNF473, ZNF48, ZNF484, ZNF486, ZNF490, ZNF500, ZNF503-AS1, ZNF511, ZNF511-PRAP1, ZNF516-AS1, ZNF518A, ZNF524,
ZNF526, ZNF527, ZNF530, ZNF532, ZNF540, ZNF551, ZNF563, ZNF564, ZNF566, ZNF566-AS1, ZNF568, ZNF570, ZNF571, ZNF574, ZNF576, ZNF580, ZNF581, ZNF584, ZNF586, ZNF587B, ZNF592, ZNF608, ZNF610, ZNF613, ZNF616,
ZNF622, ZNF628, ZNF644, ZNF649, ZNF66, ZNF670, ZNF670-ZNF695, ZNF675, ZNF687, ZNF689, ZNF69, ZNF692, ZNF699, ZNF7, ZNF70, ZNF701, ZNF702P, ZNF711, ZNF713, ZNF714, ZNF721, ZNF747, ZNF75A, ZNF76, ZNF763,
ZNF764, ZNF765, ZNF767P, ZNF768, ZNF77, ZNF774, ZNF776, ZNF782, ZNF790, ZNF793, ZNF793-AS1, ZNF799, ZNF8-DT, ZNF804B, ZNF805, ZNF823, ZNF827, ZNF829, ZNF833P, ZNF85, ZNF850, ZNF850-DT, ZNF875, ZNF891, ZNF892,
ZNF91, ZNF92, ZNFX1, ZNHIT2, ZNRF3, ZRANB3, ZSCAN18, ZSCAN21, ZSCAN22, ZSCAN25, ZSCAN26, ZSCAN30, ZSCAN32, ZSCAN9, ZSWIM3, ZSWIM4, ZSWIM7, ZSWIM9, ZWINT
